SET3
Saccharomyces cerevisiae, Enrichr library PPI Hub Proteins

Set type: proteins that physically interact with the named protein or belong to its complex
Resource: http://amp.pharm.mssm.edu/X2K

Genes (128):
- ACT1 (actin)
- ADA2 (chromatin-binding transcription regulator ADA2)
- AIM18 (Aim18p)
- ARP4 (Arp4p)
- ARP5 (actin-related protein ARP5)
- ARP7 (Arp7p)
- ARP8 (Arp8p)
- ARP9 (Arp9p)
- BDP1 (transcription factor TFIIIB subunit BDP1)
- BRE1 (E3 ubiquitin-protein ligase BRE1)
- BRF1 (transcription factor TFIIIB subunit BRF1)
- CDC14 (phosphoprotein phosphatase CDC14)
- CHD1 (chromatin-remodeling ATPase CHD1)
- CKA2 (casein kinase 2 catalytic subunit CKA2)
- CKB1 (casein kinase 2 regulatory subunit CKB1)
- CPR1 (peptidylprolyl isomerase CPR1)
- DID4 (ESCRT-III subunit protein DID4)
- DIG1 (Dig1p)
- DPB4 (DNA polymerase epsilon noncatalytic subunit)
- EAF3 (Eaf3p)
- ECM10 (Hsp70 family ATPase ECM10)
- EPL1 (Epl1p)
- FOB1 (replication fork barrier binding protein FOB1)
- FPR3 (peptidylprolyl isomerase FPR3)
- FPR4 (peptidylprolyl isomerase FPR4)
- GCN5 (histone acetyltransferase GCN5)
- GLC7 (type 1 serine/threonine-protein phosphatase catalytic subunit GLC7)
- HHF1 (histone H4)
- HHO1 (histone H1)
- HHT1 (histone H3)
- HIR1 (Hir1p)
- HIR2 (Hir2p)
- HOS2 (histone deacetylase HOS2)
- HOS3 (histone deacetylase)
- HOS4 (Hos4p)
- HST1 (histone deacetylase HST1)
- HTA2 (histone H2A)
- HTB2 (histone H2B)
- HTZ1 (histone H2AZ)
- IES1 (Ies1p)
- IES2 (Ies2p)
- IES3 (Ies3p)
- INO80 (chromatin-remodeling ATPase INO80)
- IOC2 (Ioc2p)
- IOC3 (Ioc3p)
- ISW1 (chromatin-remodeling ATPase ISW1)
- ISW2 (DNA translocase)
- ITC1 (Itc1p)
- KAP95 (karyopherin beta)
- KIN28 (TFIIH complex serine/threonine-protein kinase subunit KIN28)
- KOG1 (ubiquitin-binding TORC1 subunit KOG1)
- LST8 (TOR complex subunit LST8)
- MCM2 (MCM DNA helicase complex subunit MCM2)
- MCM3 (MCM DNA helicase complex subunit MCM3)
- MCM4 (MCM DNA helicase complex subunit MCM4)
- MCM5 (MCM DNA helicase complex subunit MCM5)
- MCM6 (MCM DNA helicase complex subunit MCM6)
- MCM7 (DNA replication licensing factor MCM7)
- MOB2 (Mob2p)
- MOT1 (DNA-binding ATPase)
- MRT4 (ribosome assembly factor MRT4)
- MSH2 (mismatch repair ATPase MSH2)
- MSH6 (mismatch repair ATPase MSH6)
- MSI1 (Msi1p)
- NET1 (Net1p)
- NPL6 (Npl6p)
- NUT1 (Nut1p)
- ORC1 (origin recognition complex subunit 1)
- ORC4 (origin recognition complex subunit 4)
- ORC5 (origin recognition complex subunit 5)
- ORC6 (origin recognition complex subunit 6)
- PDR1 (drug-responsive transcription factor PDR1)
- POB3 (FACT complex subunit POB3)
- RAP1 (DNA-binding transcription factor RAP1)
- REP1
- RSC2 (Rsc2p)
- RSC3 (Rsc3p)
- RSC30 (Rsc30p)
- RSC4 (Rsc4p)
- RSC58 (Rsc58p)
- RSC6 (Rsc6p)
- RSC8 (Rsc8p)
- RSC9 (Rsc9p)
- RTT102 (Rtt102p)
- RVB1 (RuvB family ATP-dependent DNA helicase pontin)
- RVB2 (RuvB family ATP-dependent DNA helicase reptin)
- SAS3 (histone acetyltransferase)
- SET3 (histone-binding protein SET3)
- SFH1 (Sfh1p)
- SIF2 (Sif2p)
- SIR2 (NAD-dependent histone deacetylase SIR2)
- SIS1 (type II HSP40 co-chaperone SIS1)
- SKI6 (exosome non-catalytic core subunit SKI6)
- SNF5 (Snf5p)
- SNT1 (Snt1p)
- SOD2 (superoxide dismutase SOD2)
- SPT15 (TATA-binding protein)
- SPT16 (chromatin-remodeling protein SPT16)
- SPT20 (Spt20p)
- SPT3 (transcriptional regulator SPT3)
- SPT5 (transcription elongation factor SPT5)
- SPT6 (chromatin-remodeling histone chaperone SPT6)
- SRP1 (karyopherin alpha)
- SSA1 (Hsp70 family ATPase SSA1)
- SSB1 (Hsp70 family ATPase SSB1)
- SSB2 (Hsp70 family ATPase SSB2)
- SSL2 (TFIIH/NER complex ATPase/helicase subunit SSL2)
- STH1 (RSC chromatin remodeling complex ATPase subunit STH1)
- STT4 (1-phosphatidylinositol 4-kinase STT4)
- SUM1 (Sum1p)
- TAF12 (Taf12p)
- TAF4 (Taf4p)
- TAF5 (chromatin modification protein)
- TAF6 (TATA-binding protein-associated factor TAF6)
- TAF9 (chromatin modification protein)
- TBF1 (Tbf1p)
- TEF1 (translation elongation factor EF-1 alpha)
- TFB2 (TFIIH/NER complex subunit TFB2)
- TFC4 (transcription factor TFIIIC subunit TFC4)
- TFC7 (transcription factor TFIIIC subunit TFC7)
- TOF2 (Tof2p)
- TOS4 (Tos4p)
- TRA1 (histone acetyltransferase TRA1)
- TRI1 (Tri1p)
- VPS24 (ESCRT-III subunit protein VPS24)
- YDJ1 (type I HSP40 co-chaperone YDJ1)
- YTA7 (chromatin segregase YTA7)
- ZDS1 (Zds1p)
